Organism: Mus musculus
Source: miEAA, GO Annotations indirect mature

microRNAs (2):
mmu-miR-181a-5p mmu-miR-340-5p

microRNA set: prenylcysteine catabolic process (GO:0030328)
